Organism: Homo sapiens
Source: Enrichr library Rummagene signatures
Set type: gene sets mined from supplementary tables of open-access papers
Resource: https://rummagene.com/

Labelled up (25):
- ADAM28 (ADAM metallopeptidase domain 28)
- BTLA (B and T lymphocyte associated)
- CCL18 (C-C motif chemokine ligand 18)
- CCL3 (C-C motif chemokine ligand 3)
- CCL3L1 (C-C motif chemokine ligand 3 like 1)
- CCL3L3 (C-C motif chemokine ligand 3 like 3)
- CCL4 (C-C motif chemokine ligand 4)
- CCL4L1 (C-C motif chemokine ligand 4 like 1)
- CCL4L2 (C-C motif chemokine ligand 4 like 2)
- CCL5 (C-C motif chemokine ligand 5)
- CD70 (CD70 molecule)
- CDH1 (cadherin 1)
- COL1A2 (collagen type I alpha 2 chain)
- CTHRC1 (collagen triple helix repeat containing 1)
- CXCL10 (C-X-C motif chemokine ligand 10)
- CXCL13 (C-X-C motif chemokine ligand 13)
- HSPG2 (heparan sulfate proteoglycan 2)
- LAMB3 (laminin subunit beta 3)
- LAMC1 (laminin subunit gamma 1)
- MDK (midkine)
- PLAU (plasminogen activator, urokinase)
- SPINT1 (serine peptidase inhibitor, Kunitz type 1)
- TNFSF4 (TNF superfamily member 4)
- VCAM1 (vascular cell adhesion molecule 1)
- VEGFA (vascular endothelial growth factor A)

Gene list: PMC7294944-ijbsv16p2205s2.xlsx-Pairs Up In T Cells-Ligand
Study: PMC7294944
